# Inguinal Hernia, Indirect

Organism: Homo sapiens
Source: DisGeNET, all sources
Class: Disease or Syndrome

Score 0.3 or more (1):
- TGFBR2 (transforming growth factor beta receptor 2)

Score below 0.1, mostly text-mined (6):
- COL7A1 (collagen type VII alpha 1 chain)
- GATA6 (GATA binding protein 6)
- TBX1 (T-box transcription factor 1)
- TBX2 (T-box transcription factor 2)
- TBX3 (T-box transcription factor 3)
- SIRT1 (sirtuin 1)

UMLS: C0019296
